# protection from non-homologous end joining at telomere

Organism: Xenopus tropicalis
Source: Gene Ontology annotations
Aspect: biological process
Evidence codes: IBA biological aspect of ancestor; IEA electronic annotation

A process that prevents non-homologous end joining at telomere, thereby ensuring that telomeres do not fuse.

Genes annotated directly (3):
- terf2 (telomeric repeat binding factor 2): acts upstream of or within, IEA | involved in, IBA
- terf2ip (TERF2 interacting protein): involved in, IBA
- dclre1b (DNA cross-link repair 1B): acts upstream of or within, IEA

Identifier: GO:0031848
Synonyms: protection from NHEJ-mediated telomere fusion
Parent terms: is a telomere maintenance in response to DNA damage; part of telomere capping
